# response to oxygen levels

Organism: Caenorhabditis elegans
Source: Gene Ontology annotations
Aspect: biological process
Evidence codes: IBA biological aspect of ancestor; IEA electronic annotation; IGI genetic interaction; IMP mutant phenotype

Any process that results in a change in state or activity of a cell or an organism (in terms of movement, secretion, enzyme production, gene expression, etc.) as a result of a stimulus reflecting the presence, absence, or concentration of oxygen.

Genes annotated directly (18):
- camt-1 (Calmodulin-binding transcription activator homolog 1): involved in, IGI with npr-1 PMID:34499028
- cng-1 (Cyclic nucleotide-binding domain-containing protein): involved in, IMP (occurs in PQR) PMID:23940325; IEA
- egl-4 (cGMP-dependent protein kinase;cGMP-dependent protein kinase egl-4): involved in, IMP (occurs in PQR) PMID:23940325
- gcy-31 (Soluble guanylate cyclase gcy-31;guanylate cyclase): involved in, IMP PMID:19323996; IBA
- gcy-32 (Soluble guanylate cyclase gcy-32): involved in, IBA
- gcy-33 (Soluble guanylate cyclase gcy-33;guanylate cyclase): involved in, IMP PMID:19323996; IBA; IEA
- gcy-34 (Soluble guanylate cyclase gcy-34): involved in, IBA
- gcy-35 (Guanylate cyclase domain-containing protein;Soluble guanylate cyclase gcy-35): involved in, IMP PMID:19323996; IMP (occurs in PQR) PMID:23940325; IBA
- gcy-36 (Soluble guanylate cyclase gcy-36): involved in, IMP PMID:19323996; IBA
- gcy-37 (Soluble guanylate cyclase gcy-37): involved in, IBA
- ilc-17.1 (Interleukin cytokine-related protein 17.1): involved in, IMP PMID:28099418
- ilcr-1 (Interleukin cytokine receptor-related protein 1): involved in, IMP PMID:28099418
- npr-1 (Neuropeptide receptor npr-1): involved in, IMP PMID:15220933
- pde-1 (Phosphodiesterase;putative 3',5'-cyclic phosphodiesterase pde-1): involved in, IMP (occurs in PQR) PMID:23940325
- pde-2 (putative 3',5'-cyclic phosphodiesterase pde-2): involved in, IMP (occurs in PQR) PMID:23940325
- rad-8 (Reticulon-4-interacting protein 1, mitochondrial): involved in, IMP PMID:8169328; IMP PMID:8350650
- tax-2 (Cyclic nucleotide-binding domain-containing protein): involved in, IMP (occurs in PQR) PMID:23940325
- tax-4 (Cyclic nucleotide-gated channel): involved in, IMP PMID:19323996; IMP (occurs in PQR) PMID:23940325; IEA

Further genes annotated to more specific terms (30):
- cep-1 (Transcription factor cep-1)
- cysl-1 (Cysteine synthase 1)
- egl-46 (Transcription factor egl-46)
- egl-9 (Hypoxia-inducible factor prolyl hydroxylase)
- fat-7 (Delta(9)-fatty-acid desaturase fat-7)
- fipr-15 (Fungus-induced-related protein 15)
- glb-16 (GLOBIN domain-containing protein)
- glb-19 (Globin domain-containing protein)
- glb-24 (Globin domain-containing protein)
- glb-25 (Globin domain-containing protein)
- glb-26 (Globin-like protein 26)
- glb-27 (Globin domain-containing protein)
- glb-29 (Globin domain-containing protein)
- glb-3 (Globin domain-containing protein)
- glb-32 (Globin domain-containing protein)
- glb-34 (Globin domain-containing protein)
- glb-5 (Globin domain-containing protein)
- glb-6 (Globin-like protein 6)
- glb-7 (Globin domain-containing protein)
- glb-8 (Globin domain-containing protein)
- glb-9 (Globin domain-containing protein;Globin-like protein 9)
- hif-1 (Hypoxia-inducible factor 1;PAS domain-containing protein)
- nhr-57 (Nuclear hormone receptor family member nhr-57)
- pqm-1 (Zinc finger transcription factor pqm-1)
- rhy-1 (Regulator of hypoxia-inducible factor 1)
- san-1 (BUB1 N-terminal domain-containing protein)
- sbp-1 (Processed sterol regulatory element binding protein sbp-1)
- unc-32 (V-type proton ATPase 116 kDa subunit a 1)
- vha-12 (V-type proton ATPase subunit B 1)
- vhl-1 (von Hippel-Lindau tumor suppressor homolog)

Identifier: GO:0070482
Parent terms: is a response to abiotic stimulus
Child terms with annotated genes: detection of oxygen (2); response to decreased oxygen levels (29); response to increased oxygen levels (3); cellular response to oxygen levels (2)
